Organism: Bos taurus
Source: Gene Ontology annotations
Aspect: biological process
Evidence codes: IBA biological aspect of ancestor; IEA electronic annotation; ISS sequence or structural similarity

Genes annotated directly (5):
- IDH1: involved in, IEA; IBA; ISS
- IDH2: involved in, IEA; ISS; IBA
- IDH3A: involved in, IBA
- IDH3B: involved in, IBA
- IDH3G: involved in, ISS; IBA

GO term: isocitrate metabolic process
The chemical reactions and pathways involving isocitrate, the anion of isocitric acid, 1-hydroxy-1,2,3-propanetricarboxylic acid. Isocitrate is an important intermediate in the TCA cycle and the glycoxylate cycle.
Identifier: GO:0006102
Synonyms: isocitrate metabolism
Parent terms: is a tricarboxylic acid metabolic process; is a secondary alcohol metabolic process
